dilated cardiomyopathy 1II
Xenopus laevis, Alliance of Genome Resources disease annotations

A dilated cardiomyopathy that has material basis in mutation in the CRYAB gene on chromosome 11q23.

Identifier: DOID:0110450
Synonyms: CMD1II
Parent terms: is a autosomal dominant disease; is a dilated cardiomyopathy
Evidence codes: IEA electronic annotation

Associated genes (2):
- cryab.L (crystallin alpha B L homeolog): implicated via orthology, IEA based on CRYAB (Hsa)
- cryab.S (crystallin alpha B S homeolog): implicated via orthology, IEA based on CRYAB (Hsa)
